Corynebacterium sp. U-96: curated Gene Ontology annotations
Source: UniProt-GOA
Evidence codes: EXP inferred from experiment

sarcosine oxidase activity (molecular function, GO:0008115)
- soxB (Sarcosine oxidase subunit beta): enables, EXP PMID:20675294; enables, EXP PMID:7240129; enables, EXP PMID:17395614
- soxD (Sarcosine oxidase subunit delta): enables, EXP PMID:17395614; enables, EXP PMID:7240129; enables, EXP PMID:20675294
- soxG (Sarcosine oxidase subunit gamma): enables, EXP PMID:20675294; enables, EXP PMID:17395614; enables, EXP PMID:7240129
- soxA (Sarcosine oxidase subunit alpha): enables, EXP PMID:20675294; enables, EXP PMID:17395614; enables, EXP PMID:7240129
